# Primed human pluripotent stem cell, Undefined

Organism: Homo sapiens
Source: CellMarker 2.0
Tissue: Undefined
Condition: normal

Marker genes (1):
- CD24 (CD24 molecule): experiment (PMID 32302559)

Papers: Cell-Surface Proteomics Identifies Differences in Signaling and Adhesion Protein Expression between Naive and Primed Human Pluripotent Stem Cells. Stem cell reports 2020 (PMID 32302559)
